positive regulation of translational elongation
Candidozyma auris, Gene Ontology annotations

Any process that activates or increases the frequency, rate or extent of translational elongation.

Identifier: GO:0045901
Synonyms: up regulation of translational elongation; up-regulation of translational elongation; upregulation of translational elongation
Parent terms: is a regulation of translational elongation; is a positive regulation of translation
Regulates: positively regulates translational elongation
Aspect: biological process
Evidence codes: IEA electronic annotation

Genes annotated directly (1):
- CJI97_005470: acts upstream of or within, IEA
